Phenotype: Bifid distal phalanx of toe
Species: Homo sapiens
Database: Human Phenotype Ontology gene annotations
Identifier: HP:0001853
Synonyms: Bifid distal phalanges of toes; Bifid terminal phalanx of toe; Notched outermost bones of toes
Parent terms: is a Duplication involving bones of the feet

Genes with this phenotype in their diseases (4):
- DVL1 (dishevelled segment polarity protein 1): autosomal dominant Robinow syndrome 1 (OMIM:180700)
- ROR2 (ROR family WNT receptor 2): autosomal recessive Robinow syndrome (OMIM:268310)
- PPP2R3C (protein phosphatase 2 regulatory subunit B''gamma): gonadal dysgenesis, dysmorphic facies, retinal dystrophy, and myopathy (OMIM:618419, 1/4)
- WNT5A (Wnt family member 5A): autosomal dominant Robinow syndrome 1 (OMIM:180700)
